Organism: Saccharomyces cerevisiae S288C
Source: Saccharomyces Genome Database phenotype annotations

Genes whose perturbation gives this phenotype (109):
- VPS52 (Vps52p): null, classical genetics, nutrient-rich medium, pro-aminopeptidase I (API) is not processed to mature API PMID:12446664
- ATG15 (triglyceride lipase ATG15): null, classical genetics, nitrogen starvation, pro-aminopeptidase I (API) is not processed to mature API PMID:11085977; null, classical genetics, nutrient-rich medium, pro-aminopeptidase I (API) is not processed to mature API PMID:11085977; reduction of function, classical genetics, nutrient-rich medium, pro-aminopeptidase I (API) is not processed to mature API PMID:11085977; 2 more
- SEC53 (phosphomannomutase SEC53): conditional, classical genetics, elevated temperature (37°C), incorporation of myo-inositol and palmitic acid into proteins with a GPI-membrane anchor is absent PMID:2178923
- CLB3 (B-type cyclin CLB3): reduction of function, classical genetics, loss of Csa1p phosphorylation PMID:32553169; reduction of function, classical genetics, loss of Ndd1p phosphorylation PMID:32553169; reduction of function, classical genetics, loss of Sen1p phosphorylation PMID:32553169
- ATG19 (Atg19p): null, classical genetics, nutrient-rich medium, pro-aminopeptidase I (API) is not processed to mature API PMID:11430817; null, classical genetics, nutrient-rich medium, pro-aminopeptidase I (API) is not processed to mature API PMID:11382752; null, classical genetics, nutrient-rich medium, pro-aminopeptidase I (API) is not processed to mature API PMID:12479808; 1 more
- FMT1 (methionyl-tRNA formyltransferase): null, classical genetics, levels of an N-terminally formylated (fMet) reporter are negligible relative to wt PMID:30409808
- ATG5 (Atg5p): reduction of function, classical genetics, pro-aminopeptidase I (API) is not processed to mature API PMID:9759731; reduction of function, classical genetics, elevated temperature (38°C), pro-aminopeptidase I (API) is not processed to mature API PMID:10712513; reduction of function, classical genetics, pro-aminopeptidase I (API) is not processed to mature API PMID:8901576
- HSL1 (protein kinase HSL1): null, classical genetics, periodic phosphorylation of Hsl7p is abolished PMID:10490630
- URM1 (ubiquitin-related modifier URM1): null, classical genetics, urmylation of Ahp1p is absent PMID:14555475
- ARD1 (peptide alpha-N-acetyltransferase complex A subunit ARD1): null, classical genetics, N-terminal acetylation of 24 of the 30 acetylated ribosomal proteins, most with N-terminal sequence  PMID:10601260
- PMT4 (dolichyl-phosphate-mannose-protein mannosyltransferase): null, classical genetics, Fus1p is not glycosylated PMID:14742720
- TDA1 (protein kinase TDA1): null, classical genetics, phosphorylation of Hxk2p at S15 is absent in the null mutant PMID:22289182
- ATG11 (autophagy protein ATG11): reduction of function, classical genetics, pro-aminopeptidase I (API) is not processed to mature API PMID:8663607; null, classical genetics, pro-aminopeptidase I (API) is not processed to mature API; during growth on rich medium; defect not  PMID:11309418; reduction of function, classical genetics, nutrient-rich medium, pro-aminopeptidase I (API) is not processed to mature API PMID:15659643
- DPH1 (2-(3-amino-3-carboxypropyl)histidine synthase): null, classical genetics, loss of diphthamide-dependent, ADP ribosylation of elongation factor 2 (EF2) relative to wt PMID:38002337
- OST3 (dolichyl-diphosphooligosaccharide--protein glycotransferase OST3): null, classical genetics, N-glycosylation of Pmt2p is dependent on Ost3p PMID:28598353
- YNG2 (histone acetyltransferase YNG2): null, classical genetics, elevated termperature (37°C), complete loss of histone H4 hyperacetylation PMID:15353583
- VID24 (glucose-induced degradation complex subunit VID24): null, classical genetics, YPethanol followed by shift to YPD PMID:18508925
- VPS54 (Vps54p): null, classical genetics, nutrient-rich medium, pro-aminopeptidase I (API) is not processed to mature API PMID:12446664
- ATG4 (cysteine protease ATG4): null, classical genetics, pro-aminopeptidase I (API) is not processed to mature AP PMID:9649430; reduction of function, classical genetics, pro-aminopeptidase I (API) is not processed to mature API PMID:8663607; reduction of function, classical genetics, pro-aminopeptidase I (API) is not processed to mature API PMID:8901576; 5 more
- HTD2 (hydroxyacyl-thioester dehydratase HTD2): null, classical genetics, Kgd2p, Lat1p, and Gvc3p are not lipoylated PMID:18779316
- ATG10 (E2-like conjugating enzyme): reduction of function, classical genetics, pro-aminopeptidase I (API) is not processed to mature API PMID:8901576
- NAT3 (peptide alpha-N-acetyltransferase complex B subunit NAT3): null, classical genetics, N-terminal acetylation of 4 of the 30 acetylated ribosomal proteins, with N-terminal sequence Met-As PMID:10601260; null, classical genetics, N-terminal acetylation of 20S proteasome subunit Pre1p is absent PMID:10671491; null, classical genetics, N-terminal acetylation of Act1p, with N-terminal sequence Met-Glu-, is absent PMID:10671491; 5 more
- VPS74 (Vps74p): null, classical genetics, N- and O-linked carbohydrates not added PMID:18635803
- VPS34 (phosphatidylinositol 3-kinase VPS34): null, classical genetics, nutrient-rich medium, pro-aminopeptidase I (API) is not processed to mature API PMID:11157979; null, classical genetics, nutrient-rich medium, pro-aminopeptidase I (API) is not processed to mature API PMID:15004240
- VPS30 (beclin 1): reduction of function, classical genetics, pro-aminopeptidase I (API) is not processed to mature API PMID:8901576; null, classical genetics, nutrient-rich medium, pro-aminopeptidase I (API) is not processed to mature API PMID:11157979
- ATG9 (autophagy protein ATG9): null, classical genetics, pro-aminopeptidase I (API) is not processed to mature API PMID:10735854; reduction of function, classical genetics, pro-aminopeptidase I (API) is not processed to mature API PMID:7593182; reduction of function, classical genetics, pro-aminopeptidase I (API) is not processed to mature API PMID:8663607; 2 more
- PIB2 (Pib2p): null, classical genetics, nitrogen starvation | L-leucine (3mM), leucine-dependent transient TORC1 activation is abolished, based on the lack phosphorylation of Sch9 PMID:29698392; null, classical genetics, cycloheximide (25μg/ml), loss of Ser3p phosphorylation in both the absence and presence of cycloheximide, a TORC1 activator PMID:38127619
- SNF4 (AMP-activated serine/threonine-protein kinase regulatory subunit SNF4): null, classical genetics, phosphorylation is absent PMID:17949685
- VPS27 (ESCRT-0 subunit protein VPS27): null, classical genetics PMID:15004240
- AIM22 (putative lipoate--protein ligase): null, classical genetics, Kgd2p is not lipoylated PMID:19570983; null, classical genetics, Lat1p is not lipoylated PMID:19570983
- HPM1 (protein-histidine N-methyltransferase): null, classical genetics, 14 kDa decrease in mass consistent with loss of a methyl group on histidine at amino acid position 2 PMID:20864530
- YPK3 (putative protein kinase YPK3): null, classical genetics, phosphorylation of Rps6a and Rps6b on S232, and S233 is absent in the null; modification is unchange PMID:25767889
- UBC9 (E2 SUMO-conjugating protein UBC9): conditional, classical genetics, UV irradiation | elevated temperature (37°C), UV-induced sumoylation of K1487 abolished PMID:19384408
- NAT1 (peptide alpha-N-acetyltransferase complex A subunit NAT1): null, classical genetics, N-terminal acetylation of 24 of the 30 acetylated ribosomal proteins, most with N-terminal sequence  PMID:10601260; null, classical genetics, N-terminal acetylation of 20S proteasome subunits: Scl1p, Pre8p, Pre9p, Pre6p, Pre10p, and Pup3p is  PMID:10671491; null, classical genetics, N-terminal acetylation of modified iso-1-cytochrome C (CYC1-987, N-terminal sequence Ser-Glu-Phe-; C PMID:10545125
- TPA1 (oxidative DNA demethylase): null, classical genetics, dihydroxylation of Rps23a/b is absent PMID:24550462
- MUB1 (MYND-type zinc finger protein MUB1): null, classical genetics, defective in ubiquitination of Rpn4p PMID:18070918
- STE11 (mitogen-activated protein kinase kinase kinase STE11): null, classical genetics, minimal media, no Kss1p phosphorylation PMID:31940256
- USA1 (Usa1p): null, classical genetics, polyubiquitination of CPY*, a mutant form of carboxypeptidase Y, is prevented PMID:20005842
- CDC28 (cyclin-dependent serine/threonine-protein kinase CDC28): conditional, classical genetics, elevated temperature (37°C), S188 phosphorylation of Orc2p not detectable PMID:19068484
- SAK1 (serine/threonine protein kinase SAK1): null, classical genetics, downstream phosphorylation of Mig2p in response to alkaline stress is absent PMID:27592031
- GCV3 (glycine decarboxylase subunit H): reduction of function, classical genetics, Kgd2p is not lipoylated PMID:19570983; reduction of function, classical genetics, Lat1p is not lipoylated PMID:19570983
- NNT1 (S-adenosylmethionine-dependent methyltransferase): null, classical genetics, trimethylation of N-terminal glycine at position 2 and dimethylation of lysine at position 3 are abs PMID:26545399
- SSM4 (E3 ubiquitin-protein ligase SSM4): null, classical genetics, ubiquination is absent PMID:18812321
- BEM1 (phosphatidylinositol-3-phosphate-binding protein BEM1): conditional, classical genetics, permissive temperature, unable to hyperphosphorylate Cdc24p PMID:11927541
- MDM20 (Mdm20p): null, classical genetics, N-terminal acetylation is absent PMID:12808144; null, classical genetics, N-terminal acetylation of modified iso-1-cytochrome C (CYC1-853, N-terminal sequence Met-Glu-), is a PMID:12783868; null, classical genetics, N-terminal acetylation of Act1p, Rnr4p and Tfs1p is absent PMID:16467477
- VPS51 (Vps51p): null, classical genetics, nutrient-rich medium, pro-aminopeptidase I (API) is not processed to mature API PMID:12446664
- ATG13 (serine/threonine protein kinase regulatory subunit ATG13): null, classical genetics, pro-aminopeptidase I (API) is not processed to mature API PMID:10837477; reduction of function, classical genetics, pro-aminopeptidase I (API) is not processed to mature API PMID:8901576
- GCN5 (histone acetyltransferase GCN5): null, classical genetics, Ifh1p is not acetylated PMID:24035395
- ACT1 (actin): conditional, classical genetics, elevated temperature (37°C), pro-aminopeptidase I (API) is not processed to mature API, indicative of a CVT pathway defect PMID:16221887; conditional, classical genetics, elevated temperature (37°C), pro-aminopeptidase I (API) is not processed to mature API, indicative of a CVT pathway defect; parti PMID:16221887; conditional, classical genetics, permissive temperature (24°C), pro-aminopeptidase I (API) is not processed to mature API at both 24 deg C and 37 deg C, indicative  PMID:16221887
- HUA1 (Hua1p): overexpression, classical genetics, pH-induced alkaline-stress, proteolytic processing of Rim101p into an active transcription factor by alkaline stress is blocked PMID:31956026
- UBR2 (putative ubiquitin-protein ligase UBR2): null, classical genetics, defective in ubiquitination of Rpn4p PMID:18070918
- TUL1 (ubiquitin-protein ligase TUL1): null, classical genetics, mono- and polyubiquitinated Orm2p are absent in the null mutant, in contrast to the wt control PMID:31368600
- VPS53 (Vps53p): null, classical genetics, nutrient-rich medium, pro-aminopeptidase I (API) is not processed to mature API PMID:12446664
- GIN4 (protein kinase GIN4): null, classical genetics PMID:16861226
- RMD5 (ubiquitin-protein ligase RMD5): null, classical genetics, YPethanol followed by shift to YPD PMID:12686616; reduction of function, classical genetics, YPethanol followed by shift to YPD PMID:18508925
- VPS4 (AAA family ATPase VPS4): null, classical genetics PMID:15004240
- ATE1 (arginyltransferase): null, classical genetics, arginylation of the reporter protein is absent in the null mutant PMID:27685622
- YPK1 (serine/threonine protein kinase YPK1): null, classical genetics, phosphorylation of the N-terminal noncatalytic domain is absent PMID:19966303
- ATG16 (Atg16p): null, classical genetics, pro-aminopeptidase I (API) is not processed to mature API PMID:10406794; reduction of function, classical genetics, pro-aminopeptidase I (API) is not processed to mature API PMID:8663607; reduction of function, classical genetics, pro-aminopeptidase I (API) is not processed to mature API PMID:8901576; 3 more
- RAD6 (E2 ubiquitin-conjugating protein RAD6): null, classical genetics, protein mono- and polyubiquitination is not detectable, indicative of compromised enzymatic activity PMID:36162503
- ATG7 (Atg7p): null, classical genetics, pro-aminopeptidase I (API) is not processed to mature API PMID:10233148; reduction of function, classical genetics, pro-aminopeptidase I (API) is not processed to mature API PMID:10233150; reduction of function, classical genetics, pro-aminopeptidase I (API) is not processed to mature API PMID:7593182; 6 more
- ATG1 (serine/threonine protein kinase ATG1): reduction of function, classical genetics, nutrient-rich medium, pro-aminopeptidase I (API) is not processed to mature API PMID:10995454; reduction of function, classical genetics, pro-aminopeptidase I (API) is not processed to mature API PMID:8663607; reduction of function, classical genetics, pro-aminopeptidase I (API) is not processed to mature API PMID:8901576; 3 more
- EAF1 (Eaf1p): null, classical genetics, elevated termperature (37°C), complete loss of histone H4 hyperacetylation PMID:15353583
- IBA57 (Iba57p): null, classical genetics, Fe-S cluster is not incorporated into aconitase (Aco1p) PMID:18086897; null, classical genetics, Fe-S cluster is not incorporated into homoaconitase (Lys4p) PMID:18086897
- STE14 (protein-S-isoprenylcysteine carboxyl O-methyltransferase): null, classical genetics PMID:2050108
- BRE1 (E3 ubiquitin-protein ligase BRE1): null, classical genetics, H4 and K79 trimethylation PMID:19255247
- MID2 (Mid2p): null, classical genetics, heat shock (39°C), unable to induce Pkc1p-mediated phosphorylation of T492 in response to heat shock PMID:41390490
- VPS45 (Vps45p): conditional, classical genetics, elevated temperature (37°C), pro-API is not processed to mature API, indicative of a CVT pathway defect PMID:10545112
- SET2 (histone methyltransferase SET2): null, classical genetics, abolishes methylation of Histon H3 lysine 36 PMID:15798214; null, classical genetics, histone H3 trimethylation at K36 is lacking PMID:34781413
- ICP55 (aminopeptidase): null, classical genetics, Mge1p and other specific mitochondrially-tageted proteins are not processed to the mature form PMID:19837041
- SLT2 (mitogen-activated serine/threonine-protein kinase SLT2): null, classical genetics, diauxic shift, phosphorylation of Aft1p, increased during the diauxic shift in wt cells, is absent in the null muta PMID:33549702; null, classical genetics, iron-free, phosphorylation of Aft1p observed during iron deprivation is absent in the null mutant PMID:33549702; null, classical genetics, postdiauxic period, phosphorylation of Aft1p, increased during the postdiauxic period in wt cells, is absent in the null PMID:33549702; 2 more
- MAK3 (peptide alpha-N-acetyltransferase MAK3): null, classical genetics, N-terminal acetylation of 20S proteasome subunits: Pup2p and Pre5p, is absent PMID:10671491; null, classical genetics, N-terminal acetylation of Cyc1p variants is absent PMID:10545125; null, classical genetics, N-terminal acetylation of Arl3p is absent PMID:15077114; 3 more
- SCH9 (serine/threonine protein kinase SCH9): null, classical genetics, phosphorylation of serine 258 is absent in the null mutant PMID:19021767
- VPS28 (ESCRT-I subunit protein VPS28): null, classical genetics PMID:15004240
- ATG18 (phosphoinositide binding protein ATG18): null, classical genetics, nitrogen starvation, pro-aminopeptidase I (API) is not processed to mature API PMID:11707261; null, classical genetics, nutrient-rich medium, pro-aminopeptidase I (API) is not processed to mature API PMID:11707261; null, classical genetics, nutrient-rich medium, pro-aminopeptidase I (API) is not processed to mature API PMID:11739783; 1 more
- ATG27 (Atg27p): null, classical genetics, nutrient-rich medium, pro-aminopeptidase I (API) is not processed to mature API PMID:12186856; reduction of function, classical genetics, nutrient-rich medium, pro-aminopeptidase I (API) is not processed to mature API PMID:12186856; null, classical genetics, nutrient-rich medium, pro-aminopeptidase I (API) is not processed to mature API PMID:17135291
- YDJ1 (type I HSP40 co-chaperone YDJ1): conditional, classical genetics, elevated temperature (37°C), ubiquination is absent PMID:18812321
- ATG2 (Atg2p): reduction of function, classical genetics, pro-aminopeptidase I (API) is not processed to mature API PMID:8901576; null, classical genetics, nitrogen starvation, pro-aminopeptidase I (API) is not processed to mature API PMID:11382760; null, classical genetics, nutrient-rich medium, pro-aminopeptidase I (API) is not processed to mature API PMID:11382760; 2 more
- SET1 (histone methyltransferase SET1): null, classical genetics, complete loss of H3K4 methylation PMID:36416860
- RAS2 (Ras family GTPase RAS2): activation, classical genetics, nutrient-rich medium, pro-aminopeptidase I (API) is not processed to mature API PMID:15016820
- HRR25 (serine/threonine protein kinase HRR25): reduction of function, classical genetics, YNBcas5D, basal phosphorylation of Puf3p in response to growth on a fermentable carbon source is almost abolis PMID:32317286
- ATG8 (ubiquitin-like protein ATG8): null, classical genetics, pro-aminopeptidase I (API) is not processed to mature AP PMID:9649430; reduction of function, classical genetics, pro-aminopeptidase I (API) is not processed to mature API PMID:7593182; reduction of function, classical genetics, pro-aminopeptidase I (API) is not processed to mature API PMID:8663607; 4 more
- PFA4 (palmitoyltransferase PFA4): null, classical genetics, Agp1p is not palmitoylated PMID:16751107; null, classical genetics, Bap2p is not palmitoylated PMID:16751107; null, classical genetics, Gnp1p is not palmitoylated PMID:16751107; 3 more
- GTR1 (Rag GTPase GTR1): null, classical genetics, nitrogen starvation | L-leucine (3mM), leucine-dependent transient TORC1 activation is abolished, based on the lack phosphorylation of Sch9 PMID:29698392
- SEC7 (Arf family guanine nucleotide exchange factor SEC7): conditional, classical genetics, elevated temperature (37°C), pro-aminopeptidase I (API) is not processed to mature API PMID:15004240
- ATG14 (Atg14p): reduction of function, classical genetics, pro-aminopeptidase I (API) is not processed to mature API PMID:8663607; reduction of function, classical genetics, pro-aminopeptidase I (API) is not processed to mature API PMID:8901576; null, classical genetics, nutrient-rich medium, pro-aminopeptidase I (API) is not processed to mature API PMID:11157979; 1 more
- TPK2 (cAMP-dependent protein kinase catalytic subunit TPK2): null, classical genetics, phosphorylation of Jhd2p at S321 and S340 is absent in the null mutant PMID:36167807
- SNX4 (Snx4p): null, classical genetics, nutrient-rich medium, pro-aminopeptidase I (API) is not processed to mature API, indicative of CVT pathway defects PMID:12048214
- ATG20 (Atg20p): null, classical genetics, nutrient-rich medium, pro-aminopeptidase I (API) is not processed to mature API, indicative of CVT pathway defects PMID:12048214
- ATG12 (Atg12p): null, classical genetics, pro-aminopeptidase I (API) is not processed to mature API PMID:9759731; reduction of function, classical genetics, pro-aminopeptidase I (API) is not processed to mature API PMID:9759731; reduction of function, classical genetics, pro-aminopeptidase I (API) is not processed to mature API PMID:8901576; 1 more
- SNF1 (AMP-activated serine/threonine-protein kinase catalytic subunit SNF1): null, classical genetics, phosphorylation is absent PMID:17949685; null, classical genetics, phosphorylation is absent regardless of presence of glucose PMID:22249293
- ATG21 (Atg21p): reduction of function, classical genetics, nutrient-rich medium, pro-aminopeptidase I (API) is not processed to mature API PMID:16876790
- ATP23 (putative metalloprotease): reduction of function, classical genetics, Atp6p is not processed to mature form PMID:17135288
- VTC4 (Vtc4p): null, classical genetics, No polyphosphorylation PMID:31466120; null, classical genetics, loss of the N-terminal histidine repeat-dependent polyphosphate modification of Snf1p PMID:37660293
- ESA1 (NuA4 histone acetyltransferase complex catalytic subunit ESA1): conditional, classical genetics, elevated termperature (37°C), complete loss of histone H4 hyperacetylation PMID:15353583
- RSP5 (NEDD4 family E3 ubiquitin-protein ligase): conditional, classical genetics PMID:19165343; conditional, classical genetics, elevated temperature (37°C) | alpha-factor, monoubiquitination of Ste4p is completely blocked PMID:21685393; repressible, classical genetics, alpha-factor, monoubiquitination of Ste4p is completely blocked PMID:21685393; 1 more
- VPS15 (ubiquitin-binding serine/threonine protein kinase VPS15): null, classical genetics, nutrient-rich medium, pro-aminopeptidase I (API) is not processed to mature API PMID:11157979
- NMA111 (Nma111p): null, classical genetics, N-terminal cleavage of Roq1p is inhibited; truncations identify cleavage site after L21 PMID:29861160
- TLG2 (t-SNARE syntaxin TLG2): null, classical genetics, pro-API is not processed to mature API, indicative of a CVT pathway defect; accumulates in a membran PMID:10545112
- BUR2 (Bur2p): null, classical genetics, trimethylation of H3K4 and H3K36 absent PMID:19365074
- MEC1 (protein kinase MEC1): unspecified, classical genetics, UV irradiation (40 J/m2) | alpha-factor block release, DNA damage induced hyperphosphorylation is abolished PMID:9670034; unspecified, classical genetics, alpha-factor block release, phosphorylation in S-phase abolished PMID:9670034; null, classical genetics, experiments done in a sml1 mutant background in order to suppress the lethality of MEC1 deletion PMID:19901073
- STP22 (ubiquitin-binding ESCRT-I subunit protein STP22): null, classical genetics PMID:15004240; null, classical genetics, monoubiquinated Rim8p undetectable PMID:23645667
- ATG3 (Atg3p): null, classical genetics, pro-aminopeptidase I (API) is not processed to mature API PMID:9023185; reduction of function, classical genetics, pro-aminopeptidase I (API) is not processed to mature API PMID:8663607; reduction of function, classical genetics, pro-aminopeptidase I (API) is not processed to mature API PMID:8901576
- TPK1 (cAMP-dependent protein kinase catalytic subunit TPK1): null, classical genetics, bleomycin, DNA-damage induced mobility shift due to phosphorylation of Nej1p at S298 is lost in the null mutant PMID:34244791
- VAC8 (protein anchor VAC8): null, classical genetics, pro-aminopeptidase I (API) is not processed to mature API PMID:10837477
- PHO85 (cyclin-dependent serine/threonine-protein kinase PHO85): null, classical genetics, phosphorylation of Srl3p (Whi7p) at amino acids T5, T32, S34, S56, Y71, T84, S186 is absent in the n PMID:38233717
- SEC12 (Sar family guanine nucleotide exchange factor SEC12): conditional, classical genetics, nitrogen starvation | elevated temperature (37°C), pro-aminopeptidase I (API) is not processed to mature API PMID:15004240; conditional, classical genetics, rich medium | elevated temperature (37°C), pro-aminopeptidase I (API) is not processed to mature API PMID:15004240
- PKC1 (protein kinase C): null, classical genetics, heat shock (37°C), heat shock-induced phosphorylation of Rgd1p is abolished in the null mutant, using antibodies that r PMID:33508381
- ATG23 (Atg23p): null, classical genetics, nutrient-rich medium, pro-aminopeptidase I (API) is not processed to mature API PMID:14504273; null, classical genetics, nutrient-rich medium, pro-aminopeptidase I (API) is not processed to mature API PMID:14734026

Further genes annotated to more specific terms (5):
HOG1, SHP1, SSD1, TEL1, TOP1

Phenotype: protein/peptide modification: absent
The covalent modification of a specified protein.
Child terms with annotated genes: protein/peptide modification: absent (4-nitroquinoline N-oxide) (1); protein/peptide modification: absent (menadione) (1); protein/peptide modification: absent (fludioxonil) (1); protein/peptide modification: absent (sodium chloride) (1); protein/peptide modification: absent (camptothecin) (1)
